# glycine import across plasma membrane

Organism: Mus musculus
Source: miEAA, miRPathDB GO Biological process mature

microRNAs (5):
- mmu-miR-3097-5p
- mmu-miR-412-3p
- mmu-miR-1983
- mmu-miR-1b-3p
- mmu-miR-471-3p
